GO term: retinal dehydrogenase (NAD+) activity
Species: Danio rerio
Database: Gene Ontology annotations
Description: Catalysis of the reaction: retinal + NAD+ + H2O = retinoate + NADH. Acts on both 11-trans and 13-cis forms of retinal.
Identifier: GO:0001758
Parent terms: is a aldehyde dehydrogenase (NAD+) activity
Aspect: molecular function
Evidence codes: IBA biological aspect of ancestor

Genes annotated directly (1):
- aldh8a1 (aldehyde dehydrogenase 8 family, member A1): enables, IBA
